Set: LINC01792
Species: Homo sapiens
Database: Enrichr library lncHUB lncRNA Co-Expression
Set type: genes whose expression correlates most with the named gene across public RNA-seq samples
Resource: https://amp.pharm.mssm.edu/lnchub/

Genes (100):
SLC5A11 SPN SYNE3 CCDC200 CELF2 SPDYE8 CNTN2 RNF220 GRM3 UBASH3B DOK3 INPP5D TSSK4 TAS2R10 CNP SLCO1A2 DOCK2 IRGM SYS1-DBNDD2 ALS2 STMN4 SPDYE9 MOG NPIPB6 CEACAM4
PRSS57 SEC14L5 CNDP1 NCKAP1L MTURN CIITA MBP LMTK1 DNAH1 SEPTIN4 ZEB2 ATG16L2 CLDND1 WDR49 NKTR MAP6D1 HAPLN2 KLHL32 CSF3R CCDC62 RASGRP2 ELMO1 FLT3 CNTNAP4 OPALIN
LRRC37B NKAIN2 EVI2A PIKFYVE MIS18BP1 PTX4 PLP1 NPIPB9 POU4F1 DENND3 PRKCB SLC22A16 CDK6 NPIPB8 GPR62 ITGA4 AGTPBP1 MOBP MACROH2A1 TPPP GAPT DBNDD2 ABCA2 CBL CLEC12A
CARNS1 PAQR6 CLDN11 TMEM144 WDFY2 MPHOSPH9 MAG SEC31B CCDC88A SH3GL3 ARHGEF6 CLEC12B ERMN CD38 PRR18 S100Z GFI1 TMEM235 RSKR ZMYM6 CNTRL PEX5L RAB44 KMT2A TSPOAP1
